# CCNJ

Organism: Homo sapiens
Source: Harmonizome dataset Pathway Commons Protein-Protein Interactions
Set type: interacting protein
Association: protein-protein associations from low-throughput or high-throughput protein-protein interaction data
Measurement: association by data aggregation

cyclin J.  (NCBI Entrez Gene Database, 54619)

Genes (29):
CCNE1, CCNA2, CREBBP, MAPK15, CCNB2, CKS1B, CDK7, RBL2, CDK2, CDT1, CKS2, CDC20, SKP2, CDK3, EP300, CCNB1, CCNE2, HSP90AB1, MNAT1, CCND1, CDKN1C, GOLGA2, HSP90AA1, GMNN, CDKN1A,
TCOF1, CDKN1B, RBL1, ELAVL1

Link: http://www.ncbi.nlm.nih.gov/gene/54619
